# intermediate stratum of r1BI

Organism: Mus musculus
Source: Enrichr library Allen Brain Atlas
Set type: genes expressed above or below the brain average in a brain structure
Resource: http://www.brain-map.org/

Up-regulated or higher (301):
Abraxas2 Adamts2 Agtr2 Aktip Aldh1a1 Aldh1l1 Amtn Ankk1 Ankrd17 Ankrd34b Anxa4 Ap1m2 Armcx6 Asb1 Asb14 Aspscr1 Atp8b1 B3gat3 Barhl1 Batf Bbs4 Bbs5 Bcl2 C11ORF94 C12ORF65
C4ORF19 C9ORF135 Camp Capza1 Carhsp1 Casp14 Casp9 Ccdc158 Ccdc51 Ccl28 Cd3g Cd83 Cdc6 Cdv3 Cgref1 Chic2 Chrac1 Chrna4 Chrna5 Chrnb3 Cideb Clcn5 Cldn22 Clec5a Clrn3
Copg2 Coro2a Cox18 Cpeb2 Crebl2 Crip3 Crybg2 Cstb Dbx1 Dcp2 Ddc Ddx47 Dennd1b Dennd2c Dgcr2 Dipk1a Disp1 Dock11 Dok7 Dtd1 E4f1 Edn3 Eef1e1 Egflam Ehf
Eif3f Eml2 En1 Entpd1 Ephb1 Ergic2 Esyt1 Exd1 Exosc4 Eya3 Fa2h Fam81b Fancm Fastkd1 Fchsd2 Fen1 Ffar3 Fkbp11 Fndc8 Foxa1 Frmd4b Frmd8 Fsip2 Fyttd1 Gatm
Gfus Gjb1 Gjb3 Glb1 Glra1 Gpc5 Gpr37 Grb10 Gsdmd Gsdme Gstm1 Gtf2a1l Gtf3c6 Gucy2c Hao1 Hcrtr1 Hectd3 Hexd Hpf1 Iars2 Ifng Igsf10 Il20ra Il22ra1 Il27ra
Impg1 Insig1 Irx4 Itpkc Kcnj1 Kdm2b Klf1 Klhl1 Krt4 Lbh Leo1 Lix1 Llgl1 Lrrc3b Lrrc69 Lrsam1 Lsm5 Lss Lypd6 Lypd6b Maoa Mif Mitd1 Mmp12 Mmp13
MMP23B Mobp Mrpl18 Mrpl19 Mrpl22 Mthfd1l Mto1 Mtrr Myl2 Nanos3 Nap1l4 Napsa Ndor1 Ndufab1 Nhlh2 Nit2 Noc3l Nox3 Npas1 Npnt Nsmaf Ntn1 Ntsr1 Nyx Oat
Odf4 Or4q3 Or52l1 Osgin2 P2rx5 Pacs2 Pafah1b3 Pals1 Panx1 Paqr5 Pax7 Pcdhb16 Pde6b Pdilt Pgghg Phospho2 Phox2a Plcxd3 Plekhg3 Plekhh1 Plin3 Plxna1 Pms1 Ppef1 Ppil3
Ppp2r2a Prdx2 Prkg2 Prr18 Ptger2 Ptpru Tns1 Qdpr Rab33b Ranbp1 Rap2c Rbm6 Rbpj Rd3 Reg3a Retsat Rfk Rgs17 Rida Rnd1 Rnf111 Rnf220 Rpl12 Rraga S100a9
Sc5d Sec24a Sgo1 Sh2d1b1 Shkbp1 Slc10a2 Slc10a4 Slc18a2 Slc18a3 Slc23a3 Slc25a15 Slc36a4 Sat2 Slc39a14 Slc40a1 Slc4a9 Slc6a2 Slc6a3 Slc6a4 Slc9d1 Smyd5 Sncg Spdef Spem1 Spmap2
Spsb2 Srprb Stat2 Stk40 Styxl2 Sun3 Surf2 Sv2c Taf5 Teddm1a Tff3 Tgfbr2 Tgif1 Timcc Tmem190 Tmem192 Tmem207 Tmem209 Tmem41b Tmem65 Tmigd1 Tmprss12 Tnfsf14 Tonsl Tph2
Traf7 Trim40 Trim7 Tshr Ttc23l Ttc9c Ttf2 Tubgcp3 Unc5cl Upf2 Usp39 Usp8 Uspl1 Uts2r Vav2 Vegfd Vipr2 Vsx2 Wnt2 Yars1 Yipf2 Zbtb5 Zcrb1 Zdhhc12 Zfp14
ZNF384

Down-regulated or lower (300):
Aadac, Acadvl, Acot12, Acot8, Acvr1c, Adam20, Adamts15, Adamts20, Adgrg6, Angpt2, Ankmy2, Ankrd2, Antxrl, APOBEC3B, Aqp2, Aqp7, Aqr, Arid5a, Arl4a, Armc7, Artn, Bnc1, Atad2, Axin2, B3galt2,
B3gnt2, Bahcc1, Bmp2, C11ORF65, C11ORF84, C12ORF60, C16ORF95, C3ar1, C4ORF47, C5ar1, C6ORF15, Ca13, Carm1, Ccdc121, Ccdc122, Ccdc182, Ccdc7a, Ccl2, Ccng1, Cdkn2aip, Cenpe, Cimap1c, Cinp, Cldn19, Clec4a2,
Clic5, Cnfn, Cnksr1, Cnn2, Cnot8, Col4a3, Commd1, Coq4, Cox7a1, Cpa3, Cradd, Cryz, Cst5, Ctdsp1, CYP21A2, Dbf4, Dbx2, Degs2, Dlgap1, Dpep1, Dsc3, Dsg1a, Dytn, Egfr, Ehd2,
Eif2ak1, Eif4ebp2, Elmo3, Hlf, Epsti1, Ercc8, Esm1, Etv4, Fam110d, Fam162b, Fam76b, Fbn2, Fbxo36, Fbxo6, Fbxo8, Fgd2, Fhit, Fkbp10, Fli1, Fmn1, Fmo5, Foxl1, Fras1, Gabrd, Gja8,
Gkn2, Gldc, Glipr2, Gmeb2, Gng10, Gpr146, Gpr15, Gpx6, Grap2, Grtp1, Gsc, Gsc2, Gtf2a1, Habp2, Haus1, Hdc, Hes5, Hivep2, Hk2, Hk3, Hoxb3, Hoxc12, Hoxd13, Hs1bp3, Hscb,
Htr5a, Hyal3, Il17re, Il18, Il2rb, Inhbc, Insrr, Irf5, Islr, Islr2, Isx, Itgb3bp, Ivns1abp, Jund, Kcng3, Kcnip2, Kcnk18, Klk12, Kmo, Kptn, Krt79, Ksr1, L3mbtl3, Lhx2, Loxl2,
Loxl4, Lpar5, Lrrc25, Lum, Ly6g5c, Magt1, Maml3, Marchf1, Mc1r, Mfrp, Mid1ip1, Mki67, Mkrn1, Mmp28, Mocos, Morn2, Mthfs, Mtr, Muc13, Muc15, Myl12b, Mylip, Nadk, Necap2, Nhlrc3,
Ninj2, Nkd1, Nmur2, Nr4a3, Nrtn, Nufip1, Or1d2, Or4e2, Or5ar1, Osbpl1a, P2ry1, P3h3, Pcdhga11, Pde6a, Pebp4, Pglyrp3, Pla2r1, Plin1, Plk5, Plxnc1, Pnp, Polq, Polr1g, Popdc2, Ppp1r3a,
Prdx6, Prelid2, Prrc1, Psmd8, Ptges3l, Rab3d, Ramp1, Rcc1, Rdh5, Reg3g, Reln, Rest, Retn, Rfc3, Rmnd5b, Rnf169, Rnft1, Rnpc3, Rp1l1, Rspo2, Rtn4rl1, SAA2-SAA4, Scnn1a, Scube3, Sdc4,
Sec61a1, Sec63, SERPINA1, Serpina10, Spic, Serpinb9, Serpinc1, Shbg, Sim1, Slamf9, Slc14a2, Slc16a7, Slc17a3, Slc17a4, Slc22a6, Slc33a2, Slc44a4, Slc5a9, Slc66a1, Slc68a1, Slc7a11, Lat2, Slurp1, Smtn, Sned1,
Snta1, Socs6, Spam1, Spef2, Srpk3, Stoml3, Stxbp2, Sult1b1, Susd5, Syt10, Tbl1x, Tchhl1, Tctn2, Ticam1, Ticam2, Tmem221, Tmem229a, Tmem42, Tmem79, Tmem82, Tnrc18, Trib1, Trp73, TTC30A, Ttr,
Txndc2, Ubxn2a, Ucma, UGT2B10, UGT2B7, Unc5c, Vamp7, Vash1, Vax1, Vsig10l, Vwa3b, Wdhd1, Wdr86, Wipf1, Wnk4, Xkr8, Zbbx, Zbtb22, Zdhhc6, Zfp608, ZNF14, ZNF446, ZNF565, ZNF7, ZNF778
